mir181b
Homo sapiens, Harmonizome dataset GeneRIF Biological Term Annotations

Set type: biological term
Association: gene-biological term associations from literature-supported statements describing functions of genes
Measurement: association by literature curation

Genes (25):
ADCY9, BCL2, CDKN1B, CREB1, FOSB, IGF1R, KAT2B, LATS2, MAP3K10, MCL1, MIR107, MIR137, MIR145, MIR153-1, MIR16-1, MIR181A1, MIR181A2, MIR181B1, MIR181B2, MIR21, MIR221, MIR424, MIRLET7D, PLAG1, TCL1A
